ZXDC (ZXD family zinc finger C)
Homo sapiens, ChEA3, ARCHS4 co-expression library

Content: the 300 genes whose expression follows the factor's most closely across public RNA-seq samples

Co-expressed genes (300):
CHMP2A, RSBN1L, NUDCD2, CBX7, HAX1, CSNK1D, RC3H2, TOR1A, SLC25A32, PTGDR, ITPK1, TSPAN32, SMARCE1P2, GLI1, KSR1, TBC1D5, P2RY11, SUN2, LENG8, DRC2, GRK2, KMT2D, SFPQ, EHBP1L1, KLF2,
ABCA7, NBEAL2, LRFN3, MCL1, FAM78A, ARAP1, KLF13, KDM2A, APOBR, FMNL1, IL10RB, SRRM2, ARHGEF1, MLLT6, ADGRE5, FBRS, TRAF3IP3, ABHD17A, PLCB2, ZBTB7B, DNM2, PBX2, MYO9B, FRY, TGFBR1,
ARHGAP4, GRK6, WDR26, XPO6, AKNA, RIN3, SF1, GP5, STAT6, SBNO2, TYK2, SP1, WDTC1, TBC1D14, GMIP, ARHGAP45, KIAA0232, AP5B1, RXRA, ARHGAP30, DENND3, SMCR8, NADK, ACIN1, UPF1,
PCNX3, DOCK2, MAP3K3, ARRB2, PPP6R1, LCP2, FAM53B, MYO1F, WAS, ELF4, ANAPC2, CIC, MAP2K2, STK10, ARHGEF2, KMT2B, RAD23A, ZDHHC18, ATG16L2, IGF2R, LRCH4, CLASRP, TMEM259, TRAPPC10, GTF2IP11,
KHNYN, MARK2, INPPL1, SNRNP70, PREX1, INPP5D, ZYX, ADA2, CCDC88B, CSNK1G2, KDM5C, ARHGAP27, SEC16A, DENND4B, UBR4, DDX17, PPP1R9B, SH3BP1, IL6R, PARVG, PKD1P1, BRF1, DCAF15, SMAP2, SPI1,
SRCAP, OGFR, RAPGEF1, ARHGEF18, USP19, EFHD2, VASP, ZNF865, ANKHD1-EIF4EBP3, FAM193B, MEF2D, CYTH4, NOP9, SSH2, CSK, MED13L, TRIM25, RPS6KA1, PRPF40A, ENGASE, NFAM1, RPL32P3, WDR81, CXCR1, SUPT6H,
GNAI2, GIGYF1, FRMPD1, RASGRP2, EML3, TIPARP, FRAT1, HCK, TNRC18, PRPF8, SLC12A9, SLC45A4, ABTB1, SIPA1, DHX34, PRR12, RNF169, NCF2, ZNF646, ITGB2, RARA, TRRAP, NUMA1, DOCK8, CORO1A,
RASSF5, ADAR, PPP2R5A, SLC6A6, ALOX5, STAT5B, RAET1E, TNFRSF10C, FGR, FURIN, PRRC2A, SBF1, ADAM8, ZSWIM8, IL17RA, CFP, GAK, ADCY7, NUP210, SH3BP5L, MED25, TLN1, ISY1-RAB43, SETD1B, TCIRG1,
RAC2, TXNIP, DYSF, ALOX5AP, RAB43, FRAT2, REXO1, PTPN6, CTDSP1, CXCR2, ZFAND3, PIK3CD, ADGRE3, TEPSIN, MYO15B, CYTH1, MYO18A, PSD4, ATXN7L3, BLTP2, ZFTRAF1, PPP1R12C, SH3BP2, PACS1, ULK1,
MBD6, MKNK2, RASSF2, MAML1, CEACAM3, ICAM3, CCDC88C, MAPKAPK2, LDB1, RNF44, MNDA, CABIN1, FBRSL1, MOGS, MAP3K11, TMC6, U2AF2, LILRB3, DOK3, TNFRSF1A, NCF4, INTS1, DAZAP1, TMC8, MAU2,
RBM38, LFNG, WASH5P, RBM33, SMG5, PPP1R18, DPEP2, FAM157A, UNC93B1, CICP14, PKN1, CPSF7, TMEM63A, FGD3, ZNF592, STK40, SIRPB2, RELT, FPR1, RNF222, GNB2, TLE3, HCLS1, GLT1D1, AKT1,
NEURL4, PHC2, ADGRG3, R3HDM4, TTC7A, PPP4R3A, TRANK1, P2RY13, FOSL2, UBTF, TLR8, ATP2A3, SLC38A10, HLA-B, IL4R, PTK2B, GPSM3, STK11, NDOR1, NCF1B, CAPN15, CHST15, SYMPK, CREBBP, POLE4
